Organism: Sus scrofa
Source: Gene Ontology annotations
Aspect: molecular function
Evidence codes: IBA biological aspect of ancestor; IEA electronic annotation; ISS sequence or structural similarity

Genes annotated directly (3):
- PLPP3: enables, IEA
- EPHX2 (epoxide hydrolase 2): enables, ISS; IBA
- PLPP6: enables, IEA

Further genes annotated to more specific terms (15):
PLPPR2, PLPP1, PLPPR1, PLPP7, LPIN2, PLPPR4, SGPP2, PLPPR5, SGPP1, PLPP5, PLPPR3, LPIN1, PLPP4, PLPP2, LPIN3

GO term: lipid phosphatase activity
Catalysis of the reaction: a phospholipid + H2O = a lipid + phosphate.
Identifier: GO:0042577
Parent terms: is a phosphatase activity
Child terms with annotated genes: phosphatidate phosphatase activity (14); sphingosine-1-phosphate phosphatase activity (7); ceramide-1-phosphate phosphatase activity (3)
